AEBP2 (AE binding protein 2)
Homo sapiens, ChEA3 tissue library, liver

Content: genes co-expressed with the factor in samples of this tissue

Co-expressed genes (300):
E2F3, FOXK1, NEK1, SLMAP, CTDSPL2, SBNO1, RC3H2, ADCY3, ZNF367, LCOR, TMEM67, B3GALNT2, PWWP2A, AHCTF1, FTH1P11, UBXN7, BICD1, AAK1, WBP11, DDX10P2, CDYL, CCNT1, ZBTB35, ZC3HAV1L, RBM27,
PURB, LINC00680, CIMAP1A, SENP1, FER, BEND6, KLHL42, PPP1CB, PDE4D, FOXL2NB, AC087350.1, POTEC, ZXDA, RP11-718M20.5, RLIM, ATF1, RP11-603B24.2, MYO10, UCK2, POMK, CCDC18, MTAP, RPAP3, TTC7B, TTC5,
LIN54, ALG10B, PDCL, NXPE3, RASGEF1C, KCNG4, AGO2, BICD2, EMSY, PLCD4, WNK1, MOB1A, CCSAP, ASCL3, ODF2, BOLA2P2, RBM15, PTP4A2, FAM13B, KIF13A, ITPR1, GAR1, CTC-281F24.5, BTBD3, EPS15P1,
SAMD15, PPP1R42, PHLPP2, RP3-472M2.2, RP11-241F15.10, TMOD3, FAM185BP, UBQLN4P1, ARID2, SCN2B, SENP5, MGA, ACAP2, MATN4, GRPEL2, ZMYM2, RAD21, PIGB, AC126365.1, ARL13B, AP3B2, SPATA1, ZNF778, DPF1, FOXJ2,
ANP32E, THUMPD1, TFAM, STXBP1, RPL12P16, RPL7P21, ROCK2, AC005822.1, KCTD19, XRCC2, ZNF41, SNIP1, SHOC2, DNAH7, OPA1, RAB28, NIN, ZNF121, TNPO1, GPR156, TTC16, ZC3H6, C2orf81, ERICH6B, ARHGAP21,
FBXW11, USP6NL, KIAA1143, HAUS6P3, GATA2, MYPN, RP11-475I24.7, HOATZ, PRPF8, RP11-47G11.2, ZNF586, RP3-514P16.1, EFCAB5, SLC38A6, PSMD5, NF1, AMZ1, SHPRH, TTL, NCR3LG1, CCDC191, RC3H1, SANBR, CLHC1, PAX4,
POLK, CLSPN, USP8, FAM221B, LRP12, RSPH4A, GINS4, ACTG1P22, MTPAP, CSNK1A1, LRP8, TTC28, RP1-179N16.3, HOMER1, CFAP45, SMARCA5, DKC1, ICE1, PRKDC, RICTOR, RP11-82K18.2, ZBTB34, GABRQ, CCDC77, NEGR1,
IL9RP3, CAMSAP1, RBM17P1, RP11-459D20.1, SPECC1L-ADORA2A, RP11-488C13.1, LHX4, NIPBL, RWDD4P1, AC093616.4, MBD5, CCDC30, AFG2A, RPL9P28, SEPHS1P4, SLC31A1P1, SHISAL1, GNL3L, CBL, DR1, AE000658.25, DOCK11P1, MAP4K5, ERCC6L2, ATP1B3P1,
SLC25A38P1, RP11-849F2.7, HIGD1AP18, GTF3C4, EFCAB14P1, ZNF585B, AC090602.2, DCTN4, DNAJC21, FKBP4P2, CHTF8P1, ABC13-47656900H15.1, MIER1, ATF2, RTN3P1, CA15P2, DNAH3, RP1-232L22__B.1, AVPR2, ZFR, NCOA3, CNOT6LP1, MTMR2, CTD-2666L21.3, RP11-340I6.6,
PTPRS, PUS7L, SLFN12, PHTF1, TCOF1, SLED1, ZNF148, RP11-347H15.2, SAP18P2, FHP1, FOXM1, CHRNA9, AC063976.7, RAB11FIP1P1, SUZ12, KLHL18, KCTD9, BRD7P2, RPS10P3, IL6STP1, RP11-546B8.6, NAMPTP1, CAD, ASXL2, PLEKHA2,
CDKN2A, RIMS4, HNRNPU, HNRNPLL, RCOR1, DMRTA2, GXYLT1P5, EFCAB3, MED21, NUP153, MTMR12, EMC3-AS1, UHRF1, TBC1D15, G3BP1, GPATCH2L, ZNF708, RCC2, SMCR8, KIF3C, CHAF1A, OXCT1, SLC4A1AP, DNMT1, NRBF2P5,
RPA1, STX6, ZNF519, TMX2P1, CEP128, SIX2, ATF4P4, ACTR2, ZCCHC7, ATP7A, SF3B3, DCANP1, BRWD3, EEF1A1P2, NONO, L1CAM, DPP8, AP4S1, NUP188, MTPN, USP33, SLC71A2, VCPIP1, FTH1P10, RP1-317E23.6
